# PNLIPRP3

Organism: Homo sapiens
Source: miEAA, miRTarBase mature

microRNAs (1):
hsa-miR-335-5p
